# sensory perception of smell

Organism: Homo sapiens
Source: Harmonizome dataset GO Biological Process Annotations 2025
Set type: biological process
Association: gene-biological process associations from curated gene annotations
Measurement: association by literature curation

The series of events required for an organism to receive an olfactory stimulus, convert it to a molecular signal, and recognize and characterize the signal. Olfaction involves the detection of chemical composition of an organism's ambient medium by chemoreceptors. This is a neurological process. (Gene Ontology, GO_0007608)

Genes (215):
ADCY8 BBS4 BEST2 CNGB1 DRD2 GFY GNAL GNAS GPR148 LOC112268384 MKKS NXNL2 OBP2B OMP OR10A2 OR10A3 OR10A4 OR10A5 OR10A6 OR10A7 OR10AC1 OR10AD1 OR10AG1 OR10C1 OR10D3
OR10G2 OR10G3 OR10G4 OR10G6 OR10G7 OR10G8 OR10G9 OR10H1 OR10H2 OR10H3 OR10H4 OR10H5 OR10J1 OR10J4 OR10J5 OR10K1 OR10K2 OR10P1 OR10R2 OR10S1 OR10T2 OR10Z1 OR12D1 OR12D2 OR12D3
OR13C2 OR13C3 OR13C4 OR13C5 OR13C8 OR13C9 OR13D1 OR13F1 OR13G1 OR13H1 OR13J1 OR1C1 OR1D2 OR1D5 OR1E1 OR1K1 OR1Q1 OR1R1 OR2A1 OR2A12 OR2A14 OR2A2 OR2A25 OR2A4 OR2A42
OR2A5 OR2A7 OR2AE1 OR2AG1 OR2AG2 OR2AJ1 OR2AK2 OR2B11 OR2B2 OR2B3 OR2B6 OR2B8 OR2C1 OR2C3 OR2D2 OR2D3 OR2F1 OR2F2 OR2G2 OR2G3 OR2G6 OR2H1 OR2H2 OR2I1 OR2J1
OR2J2 OR2J3 OR2K2 OR2L13 OR2L2 OR2L3 OR2L5 OR2L8 OR2M2 OR2M3 OR2M4 OR2M5 OR2M7 OR2S2 OR2T1 OR2T10 OR2T11 OR2T12 OR2T2 OR2T27 OR2T3 OR2T33 OR2T34 OR2T35 OR2T4
OR2T5 OR2T6 OR2T7 OR2T8 OR2V1 OR2V2 OR2W1 OR2W3 OR2Y1 OR2Z1 OR4D1 OR4E1 OR4E2 OR51B4 OR51B5 OR51B6 OR51I1 OR51I2 OR51M1 OR51V1 OR52A1 OR52A5 OR52D1 OR5AC2 OR5AK2
OR5AN1 OR5AP2 OR5B12 OR5B17 OR5B2 OR5B21 OR5B3 OR5D13 OR5D14 OR5D16 OR5D18 OR5D3 OR5F1 OR5I1 OR5L1 OR5L2 OR5M1 OR5M10 OR5M3 OR5M8 OR5M9 OR5T1 OR5T2 OR5T3 OR5V1
OR6A2 OR6B1 OR6C2 OR6C3 OR6K2 OR6K3 OR6K6 OR6N1 OR6N2 OR6P1 OR6Q1 OR6Y1 OR7A5 OR8A1 OR8B12 OR8B2 OR8B3 OR8B4 OR8B8 OR8D1 OR8D2 OR8D4 OR8G1 OR8G3 OR8G5
OR8H1 OR8H2 OR8H3 OR8I2 OR9G4 OR9I1 OR9Q1 OR9Q2 RIC8B SLC24A4 SYT10 TAAR5 TAAR6 TAAR9 UBR3

Link: http://amigo.geneontology.org/amigo/term/GO:0007608
